Curated Gene Ontology annotations of one organism
Evidence codes: ISS sequence or structural similarity

mitochondrial inner membrane (cellular component, GO:0005743)
- MT-CYB (Cytochrome b): located in, ISS

Organism: Dasyurus spartacus
